bronchiectasis 2
Mus musculus, Alliance of Genome Resources disease annotations

A bronchiectasis that has material basis in mutation in the gene encoding the alpha subunit of the epithelial sodium channel.

Identifier: DOID:0080527
Synonyms: BESC2; Bronchiectasis with or without Elevated Sweat Chloride 2; IDIOPATHIC BRONCHIECTASIS
Parent terms: is a autosomal dominant disease; is a bronchiectasis
Evidence codes: IEA electronic annotation

Associated genes (1):
- Scnn1a (sodium channel, nonvoltage-gated 1 alpha): implicated via orthology, IEA based on SCNN1A (Hsa)
